Cell type: Dendritic cell, Bone marrow, Melanoma
Species: Mus musculus
Database: CellMarker 2.0
Cell Ontology: CL:0000451
Papers: MicroRNA-155 coordinates the immunological landscape within murine melanoma and correlates with immunity in human cancers. JCI insight 2019 (PMID 30721153) | Enhancing KDM5A and TLR activity improves the response to immune checkpoint blockade. Science translational medicine 2020 (PMID 32908002)
Tissue: Bone marrow
Condition: Melanoma

Marker genes (8):
- Cd209a (CD209a antigen): experiment (PMID 30721153)
- Langerhans: experiment (PMID 30721153)
- Xcr1 (chemokine (C motif) receptor 1): experiment (PMID 30721153)
- Itgax (integrin alpha X): experiment (PMID 30721153)
- Cd80 (CD80 antigen): experiment (PMID 32908002)
- Cd86 (CD86 antigen): experiment (PMID 32908002)
- Plasmacytoid: experiment (PMID 30721153)
- H2 (histocompatibility-2, MHC): experiment (PMID 32908002)
